# NONMMUG007146

Organism: Mus musculus
Source: miEAA, NPInter mature

microRNAs (10):
mmu-miR-215-5p, mmu-miR-744-5p, mmu-miR-192-5p, mmu-miR-5124b, mmu-miR-24-3p, mmu-miR-6413, mmu-miR-6361, mmu-miR-6410, mmu-miR-325-3p, mmu-miR-6369
